Organism: Mus musculus
Source: miEAA, miRTarBase mature

microRNAs (4):
mmu-miR-9-5p, mmu-miR-377-3p, mmu-miR-677-5p, mmu-miR-205-5p

microRNA set: Clasp1
